Organism: Caenorhabditis elegans
Source: WormEnrichr library GO Molecular Function AutoRIF
Set type: genes linked to the term through PubMed papers that mention both

Genes (14):
wdr-46 daf-2 sepa-1 prmt-7 egl-1 elt-2 prmt-1 lgg-1 cbp-1 prmt-9 daf-16 cep-1 epg-2 prmt-5

Gene set: protein-arginine N-methyltransferase activity (GO:0016274)
